Organism: Mus musculus
Source: Mouse Genome Informatics, Mammalian Phenotype annotations of single-gene genotypes

Genes whose perturbation gives this phenotype (25):
- Atf2 (activating transcription factor 2): Atf2<tm1Glm>/Atf2<tm1Glm> PMID:8538792
- Irs1 (insulin receptor substrate 1): Irs1<Sml>/Irs1<Sml> PMID:20032200
- Atr (ataxia telangiectasia and Rad3 related): Atr<tm1Ofc>/Atr<tm1Ofc> PMID:19620979
- Shisa2 (shisa family member 2): Shisa2<tm1Sia>/Shisa2<tm1Sia> PMID:17481602
- Ghrhr (growth hormone releasing hormone receptor): Ghrhr<lit>/Ghrhr<lit> PMID:978118
- Prop1 (paired like homeodomain factor 1): Prop1<df>/Prop1<df> PMID:8934515; Prop1<tm1Sac>/Prop1<tm1Sac> PMID:15459176
- Sh3pxd2b (SH3 and PX domains 2B): Sh3pxd2b<nee>/Sh3pxd2b<nee> PMID:19669234
- Ghr (growth hormone receptor): Ghr<tm1Arge>/Ghr<tm1Arge> PMID:11133160; Ghr<tm1Jjk>/Ghr<tm1Jjk> PMID:9371826
- Pbxip1 (pre B cell leukemia transcription factor interacting protein 1): Pbxip1<em1Smoc>/Pbxip1<em1Smoc> PMID:30659184
- Xrcc6 (X-ray repair cross complementing 6): Xrcc6<tm1Gcl>/Xrcc6<tm1Gcl> PMID:9294146
- Chsy1 (chondroitin sulfate synthase 1): Chsy1<skt>/Chsy1<skt>
- Tshr (thyroid stimulating hormone receptor): Tshr<hyt-3J>/Tshr<hyt-3J>
- Xrcc5 (X-ray repair complementing 5): Xrcc5<tm1Nus>/Xrcc5<tm1Nus> PMID:12531386
- Csgalnact1 (chondroitin sulfate N-acetylgalactosaminyltransferase 1): Csgalnact1<tm1.1Nari>/Csgalnact1<tm1.1Nari> PMID:21148564
- pdw: pdw/pdw
- Tmem263 (transmembrane protein 263): Tmem263<em1Gww>/Tmem263<em1Gww> PMID:38241182
- Pou1f1 (POU domain, class 1, transcription factor 1): Pou1f1<dw>/Pou1f1<dw> PMID:16577229
- Nek1 (NIMA (never in mitosis gene a)-related expressed kinase 1): Nek1<kat>/Nek1<kat> PMID:9070925
- Wdr62 (WD repeat domain 62): Wdr62<Gt(AF0003)Wtsi>/Wdr62<Gt(AF0003)Wtsi> PMID:24875059
- Hmga2 (high mobility group AT-hook 2): Hmga2<pg>/Hmga2<pg> PMID:2305264; Hmga2<pg-Tg40ACha>/Hmga2<pg-Tg40ACha> PMID:7958830; Hmga2<pg-Tg40ACha>/Hmga2<pg-Tg40BCha> PMID:7958830; 1 more
- Cga (glycoprotein hormones, alpha subunit): Cga<tm1Sac>/Cga<tm1Sac> PMID:7544315
- Pappa (pregnancy-associated plasma protein A): Pappa<tm1Cac>/Pappa<tm1Cac> PMID:14973274
- Sh2b1 (SH2B adaptor protein 1): Sh2b1<tm1Ayos>/Sh2b1<tm1Ayos> PMID:11940664
- Igf1 (insulin-like growth factor 1): Igf1<tm1Arge>/Igf1<tm1Arge> PMID:11133160
- Tpo (thyroid peroxidase): Tpo<tee>/Tpo<tee> PMID:24297261; Tpo<tee-2J>/Tpo<tee-2J> PMID:24297261

Phenotype: proportional dwarf
abnormally undersized with both limbs and trunk symmetrically shorter; usually due to chemical, endocrine, nutritional or nonosseous influences
Identifier: MP:0008974
Synonyms: ateliotic dwarf; proportional dwarfism
Parent terms: is a decreased body size
